PKN3 (Homo sapiens): relations recorded in curated interaction databases

PKN3 interacts with ACVR2B (BioGRID) [PMID 33961781]; AIP (IntAct/BioGRID) [PMID 32707033]; AKAP8L (IntAct/BioGRID) [PMID 32707033]; AMHR2 (BioGRID) [PMID 33961781]; ANKRD52 (IntAct/BioGRID) [PMID 32707033]; APBA3 (IntAct/BioGRID) [PMID 28514442, 33961781]; ARHGAP10 (IntAct/BioGRID/HPRD) [PMID 11432776, 32707033]; ARHGAP26 (IntAct/BioGRID/HPRD) [PMID 11432776, 32203420, 32707033]; ATAD3B (IntAct/BioGRID) [PMID 32707033]; ATP5MK (IntAct/BioGRID) [PMID 32707033]; AVPR1B (BioGRID) [PMID 33961781]; BCAR1 (BioGRID) [PMID 30422386]; BMAL1 (IntAct/BioGRID) [PMID 27173435]; BRD7 (BioGRID) [PMID 30940648]; BTNL9 (BioGRID) [PMID 33961781]; CAD (IntAct/BioGRID) [PMID 32707033]; CALML3 (BioGRID) [PMID 33961781]; CAMK2B (IntAct/BioGRID) [PMID 32707033]; CAMK2D (IntAct/BioGRID) [PMID 32707033]; CAMK2G (IntAct/BioGRID) [PMID 32707033]; CAVIN1 (IntAct/BioGRID) [PMID 27173435]; CCDC122 (IntAct/BioGRID) [PMID 27173435]; CCDC93 (IntAct/BioGRID) [PMID 27173435]; CCHCR1 (IntAct/BioGRID) [PMID 27173435]; CCNF (BioGRID) [PMID 36114006].
PKN3 interacts with CDC37 (IntAct/BioGRID) [PMID 32707033]; CDC42EP1 (IntAct/BioGRID) [PMID 32707033]; CDH5 (IntAct/BioGRID) [PMID 28514442]; CEP170P1 (IntAct/BioGRID) [PMID 26496610]; CFAP97 (IntAct/BioGRID) [PMID 26496610]; CLEC16A (BioGRID) [PMID 36538041]; CLOCK (IntAct/BioGRID) [PMID 27173435]; CNP (IntAct/BioGRID) [PMID 32707033]; CPSF3 (IntAct/BioGRID) [PMID 26496610]; CX3CL1 (BioGRID) [PMID 33961781]; DEF8 (IntAct/BioGRID) [PMID 28514442, 33961781]; DHX40 (BioGRID) [PMID 22939629]; DNAJA3 (IntAct/BioGRID) [PMID 32707033]; DZIP3 (IntAct/BioGRID) [PMID 27173435]; EFNB1 (BioGRID) [PMID 33961781]; EFNB2 (IntAct/BioGRID) [PMID 26186194, 28514442, 33961781]; EFNB3 (IntAct/BioGRID) [PMID 28514442, 33961781]; EIPR1 (IntAct/BioGRID) [PMID 27173435]; EMD (IntAct/BioGRID) [PMID 32707033]; FEM1B (BioGRID) [PMID 33961781]; FKBP5 (IntAct/BioGRID) [PMID 32707033]; FKBP8 (IntAct/BioGRID) [PMID 32707033]; GIT1 (IntAct/BioGRID) [PMID 27173435]; GIT2 (IntAct/BioGRID) [PMID 27173435]; GLUD1 (IntAct/BioGRID) [PMID 32707033].
PKN3 interacts with GOLGA2 (IntAct/BioGRID) [PMID 32296183]; GOLGA5 (IntAct/BioGRID) [PMID 27173435]; GRIPAP1 (IntAct/BioGRID) [PMID 27173435]; HAUS6 (IntAct/BioGRID) [PMID 27173435]; HAVCR2 (IntAct/BioGRID) [PMID 28514442, 33961781]; HAX1 (IntAct/BioGRID) [PMID 32707033]; HCST (BioGRID) [PMID 33961781]; HDAC6 (IntAct/BioGRID) [PMID 26496610]; HECW2 (BioGRID) [PMID 24163370]; HMG20A (IntAct/BioGRID) [PMID 27173435]; HNRNPD (IntAct/BioGRID) [PMID 26496610]; HNRNPH2 (IntAct/BioGRID) [PMID 26496610]; HNRNPU (IntAct/BioGRID) [PMID 26496610]; HSP90AA1 (IntAct/BioGRID) [PMID 32707033]; HSP90AA5P (BioGRID) [PMID 33961781]; HSP90AB1 (IntAct/BioGRID) [PMID 32707033]; HSPA2 (BioGRID) [PMID 33961781]; IFT20 (BioGRID) [PMID 33961781]; IL17RA (IntAct/BioGRID) [PMID 28514442]; INSYN1 (BioGRID) [PMID 33961781]; IQGAP3 (IntAct/BioGRID) [PMID 32707033]; IRS4 (IntAct/BioGRID) [PMID 32707033]; ITGB3BP (IntAct/BioGRID) [PMID 26496610]; KCNE3 (BioGRID) [PMID 33961781]; KIF20A (IntAct/BioGRID) [PMID 26496610].
PKN3 interacts with KLHL21 (IntAct/BioGRID) [PMID 32707033]; KRT31 (IntAct/BioGRID) [PMID 32296183, 33961781]; KRT38 (BioGRID) [PMID 33961781]; LAS1L (IntAct/BioGRID) [PMID 32707033]; LCK (BioGRID) [PMID 34079125]; LPCAT1 (IntAct/BioGRID) [PMID 32707033]; LRRC25 (BioGRID) [PMID 33961781]; LURAP1 (BioGRID) [PMID 33961781]; MANSC1 (IntAct/BioGRID) [PMID 28514442, 33961781]; MAPT (IntAct) [PMID 26402096]; MAS1 (IntAct/BioGRID) [PMID 28514442, 33961781]; MAX (IntAct/BioGRID) [PMID 27173435]; MICOS13 (IntAct/BioGRID) [PMID 32707033]; MOB4 (IntAct/BioGRID) [PMID 27173435]; MTUS2 (IntAct/BioGRID) [PMID 32296183]; MYO10 (IntAct/BioGRID) [PMID 32707033]; MYO5A (IntAct/BioGRID) [PMID 32707033]; NAA40 (BioGRID) [PMID 33916271]; NAP1L4 (IntAct/BioGRID) [PMID 32707033]; NCKAP5L (IntAct/BioGRID) [PMID 27173435]; NGDN (IntAct/BioGRID) [PMID 32707033]; NUDCD3 (IntAct/BioGRID) [PMID 25036637]; NUF2 (IntAct/BioGRID) [PMID 27173435]; NUP62 (BioGRID) [PMID 33961781]; OIP5 (IntAct/BioGRID) [PMID 27173435].
PKN3 interacts with OPALIN (BioGRID) [PMID 33961781]; P4HA2 (IntAct/BioGRID) [PMID 28514442]; PCDH10 (BioGRID) [PMID 33961781]; PCDHGB1 (IntAct/BioGRID) [PMID 28514442, 33961781]; PFKP (IntAct/BioGRID) [PMID 32707033]; PHF21A (IntAct/BioGRID) [PMID 27173435]; PHKA1 (BioGRID) [PMID 33961781]; PHLDB3 (IntAct/BioGRID) [PMID 27173435]; PI4KA (IntAct/BioGRID) [PMID 32707033]; PIH1D1 (IntAct/BioGRID) [PMID 32707033]; PIK3R2 (IntAct/BioGRID) [PMID 32707033]; PLD1 (IntAct/HPRD) [PMID 11259428]; PLEKHA4 (BioGRID) [PMID 31091453]; PNMA1 (IntAct/BioGRID) [PMID 32296183]; PNMA2 (BioGRID) [PMID 33961781]; POLR2B (IntAct/BioGRID) [PMID 32707033]; PPIA (IntAct/BioGRID) [PMID 26496610]; PPP2CA (IntAct/BioGRID) [PMID 26496610]; PPP2CB (IntAct/BioGRID) [PMID 26496610]; PPP2R1B (IntAct/BioGRID) [PMID 32707033]; PRKN (BioGRID) [PMID 35256949]; PRPS2 (BioGRID) [PMID 33961781]; PSMD9 (IntAct/BioGRID) [PMID 27173435]; PTGER3 (IntAct/BioGRID) [PMID 26186194, 28514442, 33961781]; PTH2R (BioGRID) [PMID 33961781].
PKN3 interacts with RABEP1 (IntAct/BioGRID) [PMID 27173435]; RABGAP1L (IntAct/BioGRID) [PMID 27173435]; RABGEF1 (IntAct/BioGRID) [PMID 27173435]; RBFOX2 (IntAct/BioGRID) [PMID 32707033]; RCOR1 (IntAct/BioGRID) [PMID 27173435]; RHOA (IntAct/BioGRID) [PMID 28514442, 31871319, 33961781, 34591642]; RHOB (BioGRID) [PMID 34079125]; RPAP3 (IntAct/BioGRID) [PMID 32707033]; RPRD1A (IntAct/BioGRID) [PMID 27173435]; S100A2 (BioGRID) [PMID 33961781]; S100A4 (BioGRID) [PMID 33961781]; S100A6 (BioGRID) [PMID 33961781]; SCO2 (IntAct/BioGRID) [PMID 32707033]; SEC16A (IntAct/BioGRID) [PMID 32707033]; SKA1 (IntAct/BioGRID) [PMID 26496610]; SKAP1 (IntAct/BioGRID) [PMID 26186194, 28514442, 33961781]; SLC35E1 (IntAct/BioGRID) [PMID 32707033]; SNX27 (BioGRID) [PMID 34315543]; SPECC1L (IntAct/BioGRID) [PMID 32707033, 33961781]; SSR1 (IntAct/BioGRID) [PMID 32707033]; STRN (IntAct/BioGRID) [PMID 27173435]; STRN3 (IntAct/BioGRID) [PMID 26496610]; STUB1 (IntAct/BioGRID) [PMID 32707033]; TESK1 (IntAct/BioGRID) [PMID 32707033]; TFIP11 (IntAct/BioGRID) [PMID 32296183].
PKN3 interacts with TFPT (IntAct/BioGRID) [PMID 27173435]; TGFBR2 (IntAct/BioGRID) [PMID 26186194, 28514442, 33961781]; THAP11 (IntAct/BioGRID) [PMID 27173435]; TMF1 (BioGRID) [PMID 33961781]; TOP3B (BioGRID) [PMID 35748872]; TPP1 (IntAct/BioGRID) [PMID 32707033]; TRABD (IntAct/BioGRID) [PMID 32707033]; TRIM29 (IntAct/BioGRID) [PMID 26496610]; TSPYL6 (IntAct/BioGRID) [PMID 28514442, 33961781]; TUBA1A (IntAct) [PMID 27291054]; TUBA1C (IntAct/BioGRID) [PMID 26496610]; TUBB3 (IntAct) [PMID 27291054]; TUBG1 (IntAct/BioGRID) [PMID 26496610]; TUFT1 (IntAct/BioGRID) [PMID 27173435]; UBE2A (BioGRID) [PMID 28031328]; UBR5 (IntAct/BioGRID) [PMID 32707033]; URI1 (IntAct/BioGRID) [PMID 32707033]; USP9X (IntAct/BioGRID) [PMID 32707033]; VPS50 (IntAct/BioGRID) [PMID 27173435]; VPS51 (IntAct/BioGRID) [PMID 27173435]; VPS52 (IntAct/BioGRID) [PMID 32296183]; VPS53 (IntAct/BioGRID) [PMID 27173435]; VSIG4 (IntAct/BioGRID) [PMID 26186194, 28514442, 33961781]; WDR6 (IntAct/BioGRID) [PMID 32707033]; YEATS4 (IntAct/BioGRID) [PMID 27173435].
PKN3 interacts with YME1L1 (IntAct/BioGRID) [PMID 32707033]; ZNF785 (IntAct/BioGRID) [PMID 28514442, 33961781]; ZNRD2 (IntAct/BioGRID) [PMID 28514442, 33961781]; ZUP1 (BioGRID) [PMID 29576527].